negative regulation of septation initiation signaling
Saccharomyces cerevisiae S288C, Gene Ontology annotations

Any process that stops, prevents, or reduces the frequency, rate or extent of septation initiation signaling.

Identifier: GO:0031030
Synonyms: down regulation of septation initiation signaling; down-regulation of septation initiation signaling; downregulation of septation initiation signaling; negative regulation of septation initiation network; negative regulation of septation initiation signalling
Parent terms: is a regulation of septation initiation signaling; is a negative regulation of small GTPase mediated signal transduction
Regulates: negatively regulates septation initiation signaling
Aspect: biological process
Evidence codes: IBA biological aspect of ancestor

Genes annotated directly (2):
- BFA1 (Bfa1p): involved in, IBA
- BUB2 (Bub2p): involved in, IBA
